Organism: Homo sapiens
Source: Harmonizome dataset COMPARTMENTS Text-mining Protein Localization Evidence Scores
Set type: cellular component
Association: protein-cellular component associations from automated text-mining of biomedical literature
Measurement: association by text-mining

Genes (213):
TYR TYRP1 PMEL RAB27A MLPH DCT MYO5A MLANA MITF HPS1 OCA2 HPS3 GPR143 BLOC1S6 RAB38 SLC24A5 HPS5 HPS4 GPNMB RAB32 F2RL1 MYO7A SLC45A2 HPS6 MC1R
AP3B1 VPS33A LYST POMC BLOC1S3 BLOC1S5 FAM3C ENO2 SYTL2 MREG LAMP1 EDN3 MELTF CD63 SYTL4 SLC35D3 ASIP PDGFRA RAB27B KITLG MYRIP CD68 CANX MNT RPH3A
SELP TH DTNBP1 SYP BLOC1S4 BLOC1S1 PPBP ACP3 COA8 VPS16 CD34 TBC1D10A DCTN1 SLC24A4 RAB21 DPH2 RABGGTA FGF7 SHROOM2 IKBKG IGLV9-49 KIF13A ANKRD27 ATP6V0D1 UBAC1
RHO VPS18 RAB17 POU3F2 KRT20 KRT14 PAX6 RAB3A TP53 PAH VPS11 XG NF1 HLA-A MSH4 ATP6V1F EDNRB NCAPG ATP6V1E1 ATP12A ATP4A THEM5 RILPL1 RILP KRT7
PTX4 VAMP7 RPE65 KLK7 SLC35G5 RAB8A SNAPIN KRT5 PAX3 PKDREJ NCAM1 RAB36 CFH SHD BAGE2 LYZ PMCH B3GAT1 KIF25 MB MAGEA3 AP3D1 F8 TBC1D20 FOXN1
ATP7A PRCC SLC25A29 RLBP1 RAB37 UNC13D SCARB2 PSMB7 DYNLT4 RAB33A RILPL2 GAK ATF1 FGF2 MIR203A ZBTB14 KTN1 ANTXR1 CAPN8 CAPN5 RAB5A SCRT1 PLXNC1 ATP6V1H CAT
GIPC1 FURIN SPR MCOLN3 LAMP2 ASPSCR1 LARGE2 RAB20 GUSB IL2RG SKIC2 GPR162 DKK1 PF4 SERPINC1 CTSD SCG5 ATP6V0B DDX53 TSC2 CDC16 ATP1A4 GP1BA SLC9A7 HBA1
RAP2A MYO10 HBA2 CLTC RCC1 RAP2B GSTO1 XDH CD40LG F2 MYDGF VWF HSD11B1 PLA2G10 HDC ITGA2B GP6 CD36 SCARB1 PLA2G2A PGF COX5A F5 SELL SERPINF2
F2R RBSN SNRPD2 SHROOM3 TFEB UXT FRY HACL2 VPS33B RAB31 RAB2A HMGA2 RAB1A

Set: pigment granule
A small, subcellular membrane-bounded vesicle containing pigment and/or pigment precursor molecules. Pigment granule biogenesis is poorly understood, as pigment granules are derived from multiple sources including the endoplasmic reticulum, coated vesicles, lysosomes, and endosomes. (Gene Ontology, GO_0048770)
